LINC01513
Homo sapiens, Enrichr library lncHUB lncRNA Co-Expression

Set type: genes whose expression correlates most with the named gene across public RNA-seq samples
Resource: https://amp.pharm.mssm.edu/lnchub/

Genes (100):
- DYNLRB2 (dynein light chain roadblock-type 2)
- ODAD4 (outer dynein arm docking complex subunit 4)
- TPPP3 (tubulin polymerization promoting protein family member 3)
- LRRC46 (leucine rich repeat containing 46)
- CFAP100 (cilia and flagella associated protein 100)
- LRRC23 (leucine rich repeat containing 23)
- CFAP206 (cilia and flagella associated protein 206)
- TEKT1 (tektin 1)
- LDLRAD1 (low density lipoprotein receptor class A domain containing 1)
- CFAP45 (cilia and flagella associated protein 45)
- ENO4 (enolase 4)
- MORN5 (MORN repeat containing 5)
- ODAD1 (outer dynein arm docking complex subunit 1)
- ARMC3 (armadillo repeat containing 3)
- MAP3K19 (mitogen-activated protein kinase kinase kinase 19)
- CFAP276 (cilia and flagella associated protein 276)
- TTC21A (tetratricopeptide repeat domain 21A)
- SPA17 (sperm autoantigenic protein 17)
- RSPH1 (radial spoke head component 1)
- CFAP53 (cilia and flagella associated protein 53)
- DNAAF6 (dynein axonemal assembly factor 6)
- FAM81B (family with sequence similarity 81 member B)
- DNAI2 (dynein axonemal intermediate chain 2)
- SNTN (sentan, cilia apical structure protein)
- CFAP126 (cilia and flagella associated protein 126)
- CATSPERD (catsper channel auxiliary subunit delta)
- AKAP14 (A-kinase anchoring protein 14)
- ENKUR (enkurin, TRPC channel interacting protein)
- C11orf97 (chromosome 11 open reading frame 97)
- C6orf118 (chromosome 6 open reading frame 118)
- VWA3A (von Willebrand factor A domain containing 3A)
- CLXN (calaxin)
- CFAP144 (cilia and flagella associated protein 144)
- RIBC1 (RIB43A domain with coiled-coils 1)
- SPEF1 (sperm flagellar and cilia associated 1)
- TEKT2 (tektin 2)
- FOXJ1 (forkhead box J1)
- CCDC17 (coiled-coil domain containing 17)
- DNAAF1 (dynein axonemal assembly factor 1)
- CNGA4 (cyclic nucleotide gated channel subunit alpha 4)
- ZBBX (zinc finger B-box domain containing)
- SPMIP6 (sperm microtubule inner protein 6)
- DRC7 (dynein regulatory complex subunit 7)
- CIBAR2 (CBY1 interacting BAR domain containing 2)
- FAM216B (family with sequence similarity 216 member B)
- CFAP65 (cilia and flagella associated protein 65)
- AK7 (adenylate kinase 7)
- CCDC33 (coiled-coil domain containing 33)
- DNAAF3 (dynein axonemal assembly factor 3)
- CFAP263 (cilia and flagella associated protein 263)
- CFAP161 (cilia and flagella associated protein 161)
- CIMAP3 (ciliary microtubule associated protein 3)
- DNAI1 (dynein axonemal intermediate chain 1)
- CFAP90 (cilia and flagella associated protein 90)
- HOATZ (HOATZ cilia and flagella associated protein)
- CROCC2 (ciliary rootlet coiled-coil, rootletin family member 2)
- LRRC74B (leucine rich repeat containing 74B)
- LRRC43 (leucine rich repeat containing 43)
- ADGB (androglobin)
- TEKT4 (tektin 4)
- CFAP57 (cilia and flagella associated protein 57)
- LRRC10B (leucine rich repeat containing 10B)
- CFAP43 (cilia and flagella associated protein 43)
- CAPS (calcyphosine)
- CAPSL (calcyphosine like)
- CFAP299 (cilia and flagella associated protein 299)
- CFAP107 (cilia and flagella associated protein 107)
- PIERCE1 (piercer of microtubule wall 1)
- STOML3 (stomatin like 3)
- WDR38 (WD repeat domain 38)
- TUBA4B (tubulin alpha 4b)
- DYDC1 (DPY30 domain containing 1)
- DYDC2 (DPY30 domain containing 2)
- ANKRD66 (ankyrin repeat domain 66)
- CIMIP6 (ciliary microtubule inner protein 6)
- LRRC71 (leucine rich repeat containing 71)
- TMEM190 (transmembrane protein 190)
- SAXO4 (stabilizer of axonemal microtubules 4)
- C1orf87 (chromosome 1 open reading frame 87)
- GAS2L2 (growth arrest specific 2 like 2)
- ZMYND10 (zinc finger MYND-type containing 10)
- LRRC18 (leucine rich repeat containing 18)
- CFAP99 (cilia and flagella associated protein 99)
- CCDC78 (coiled-coil domain containing 78)
- DRC1 (dynein regulatory complex subunit 1)
- DRC2 (dynein regulatory complex subunit 2)
- WDR93 (WD repeat domain 93)
- APOBEC4 (apolipoprotein B mRNA editing enzyme catalytic polypeptide like 4)
- CFAP157 (cilia and flagella associated protein 157)
- C11orf16 (chromosome 11 open reading frame 16)
- DNAAF8 (dynein axonemal assembly factor 8)
- CFAP77 (cilia and flagella associated protein 77)
- RSPH4A (radial spoke head component 4A)
- DRC3 (dynein regulatory complex subunit 3)
- CIMIP1 (ciliary microtubule inner protein 1)
- PPIL6 (peptidylprolyl isomerase like 6)
- CDHR4 (cadherin related family member 4)
- ROPN1L (rhophilin associated tail protein 1 like)
- CFAP184 (cilia and flagella associated protein 184)
- LOC102723475 (potassium voltage-gated channel subfamily E regulatory subunit 1B)
